Organism: Rattus norvegicus
Source: Rat Genome Database disease ontology annotations
Evidence codes: ISO sequence orthology

Genes annotated directly (5):
- Stx11 (syntaxin 11): ISO from ClinVar
- Unc13d (unc-13 homolog D): ISO from ClinVar PMID:16825436
- Cdc42 (cell division cycle 42): ISO from ClinVar PMID:25741868
- Stxbp2 (syntaxin binding protein 2): ISO from ClinVar PMID:22451424
- Prf1 (perforin 1): ISO from ClinVar PMID:1156555

Further genes annotated to more specific terms (4):
Il1rl1, Rc3h1, Il33, Ranbp2

Disease: Familial Hemophagocytic Lymphohistiocytoses
Hemophagocytic lymphohistiocytosis (HLH), a rare autosomal recessive disorder, is characterized by massive infiltration of several organs by activated lymphocytes and macrophages. The clinical features of the disease include fever, hepatosplenomegaly, cytopenia, and less frequently central nervous system involvement. In FHL, the familial form of the disease, first episodes occur mostly during infancy, with a rapidly fatal outcome if untreated. Diagnostic criteria also include low fibrinogen and high triglyceride and ferritin levels. Chemoimmunotherapy based on corticosteroids, epipodophyllotoxins, and cyclosporin succeeds in controlling the disease in the majority of patients, although remission is rarely obtained. Most patients suffer an early death unless they are treated by hematopoietic stem cell transplantation. (OMIM)
Identifier: DOID:9004404
Synonyms: familial erythrophagocytic lymphohistiocytosis; familial hemophagocytic histiocytoses; familial hemophagocytic histiocytosis; familial hemophagocytic lymphohistiocytosis; familial hemophagocytic reticuloses; Familial Hemophagocytic Reticulosis
Parent terms: is a hemophagocytic lymphohistiocytosis; is a genetic disease
Child terms with annotated genes: familial hemophagocytic lymphohistiocytosis 2 (4); familial hemophagocytic lymphohistiocytosis 3 (1); familial hemophagocytic lymphohistiocytosis 4 (1); familial hemophagocytic lymphohistiocytosis 5 (2); Familial Hemophagocytic Lymphohistiocytosis 6 (1)
